Organism: Homo sapiens
Source: DSigDB
Evidence: ChEMBL activity

Targets (1):
- NFE2L2 (NFE2 like bZIP transcription factor 2): Potency 1636.0 nM

Compound: Mitonafide
